# negative regulation of catecholamine secretion

Organism: Rattus norvegicus
Source: Gene Ontology annotations
Aspect: biological process
Evidence codes: IBA biological aspect of ancestor; IEA electronic annotation; IGI genetic interaction; ISO sequence orthology; ISS sequence or structural similarity

Any process that stops, prevents, or reduces the frequency, rate or extent of the regulated release of a catecholamine.

Genes annotated directly (3):
- Chga (chromogranin A): involved in, ISS; IBA; ISO
- Syt11 (synaptotagmin 11): involved in, IEA
- Syt4 (synaptotagmin 4): involved in, IGI with Syt1 PMID:20735850; IEA; ISO

Further genes annotated to more specific terms (19):
C5, Cnr1, P2ry1, Entpd1, Myo5a, Agtr2, Ghsr, P2ry12, Adra2a, Ptgs1, Crh, Abat, Gck, Crhr1, Gabbr1, Adra2c, Drd2, Ptger3, Crhr2

Identifier: GO:0033604
Synonyms: down regulation of catecholamine secretion; down-regulation of catecholamine secretion; downregulation of catecholamine secretion
Parent terms: is a regulation of catecholamine secretion; is a negative regulation of amine transport; is a negative regulation of secretion by cell
Regulates: negatively regulates catecholamine secretion
Child terms with annotated genes: negative regulation of norepinephrine secretion (11); negative regulation of epinephrine secretion (6); negative regulation of dopamine secretion (8)
